Organism: Homo sapiens
Source: ChEA3 tissue library, lymphatic
Content: genes co-expressed with the factor in samples of this tissue

Co-expressed genes (300):
SMIM43, WNT10A, PACSIN1, LL0XNC01-240C2.1, RASGRF1, TNFRSF8, MAP4K1, OTP, MEF2B, IRAG2, BTNL2, CSK, CIAO2AP2, FCGR1CP, CTD-2587H24.1, ELL3, VOPP1, PLA2G2D, PARP1, COTL1, AC069257.6, NEUROG2, RP11-673C5.1, TRBJ2-2P, TACC3,
BAX, FBXO41, RP11-640N20.1, RP11-415I12.2, HMGA1P8, AC006449.1, AC006449.2, RP11-603B24.1, FAM107B, SLBP, ACTR2, IGLJ5, GRB2, TINAG, WAS, ADAMDEC1, CARMIL2, RP1-161N10.1, CYB561A3, HLA-DRA, RP13-346H10.2, MCOLN2, RP11-68E19.1, E2F1, BIRC7,
IL21, NKX6-3, HLA-DMA, H2BW2, EGR4, IGKV2OR2-2, RINL, PLEK, B3GAT1, FFAR1, CCL18, RP11-972P1.8, TRAV9-2, TCEAL5, TCEA1, HNRNPL, INPPL1, CXCL13, CXCL9, FBXO10, RP11-485M7.1, SUMO2P19, HDAC1, TFAP2D, RFTN1,
IL21R, PPP6R1, GMIP, NFATC2IP, U2AF2, NUP210, PHF6, LYZ, IGHVII-60-1, TBX20, ZBED10P, FCRL3, IGHD3-16, PITPNM1, RP11-252A24.8, MMP3, PPM1M, LIPI, RP11-34P13.16, CLEC17A, POU2AF2, HLA-DMB, RP11-927P21.8, CTSZ, PDCD1,
HMCES, ANGPTL6, SERPINA9, FCRL5, DBIP2, HNRNPD, VDAC1P9, FAM156A, TRAF4, ATP1A3, RGS13, SUMO1P1, ANKRD34B, E2F5, PRPS1, RP11-49G2.4, RBMY1A3P, AC004383.3, CD79A, FCRLA, PPP1CC, RGS21, SRMS, ATP13A1, BRDTP1,
TRAV21, IBSP, GNG13, TRBJ1-2, RP11-91K8.4, EHD1, GRIPAP1, FANCA, QSOX2, EPOP, HIRAP1, SERPINA12, EED, XXBAC-BPG248L24.10, RP11-433C9.3, MYBPC1, RP11-216P6.2, LIG1, CTD-2557P19.4, AC087350.1, RP11-398A8.2, APOBEC1, RBM38, RP11-359P18.7, CHKB-CPT1B,
SIAH2, TBXT, RP11-22B23.2, HTR6, ASXL1, LINC03040, RP11-712C19.1, RP11-29H23.7, NUGGC, PABIR2, CD40, UBD, HLA-DPA3, TRBJ2-5, RP11-320L11.2, RELL2, XKRX, RCCD1, RPL34P17, RELB, RP11-1053O12.1, DENND1C, PASK, CD22, DTX1,
TCF3, BICDL1, CPT1B, SPIB, TEKT5, IGLV10-67, CH507-9B2.1, MYBPH, MS4A12, LL0XNC01-116E7.5, CTD-2318O12.1, RPL8, INTS6L, SNX29, SLAMF8, CAB39, MYBL2, CNPPD1, TRBJ2-6, STK17A, DUSP29, IGKV2D-23, MTCO1P30, RPL7P50, ILF3,
TBX10, MAG, EEIG1, IFI30, IGLJ1, SIT1, FBXO46, CEND1, RMI2, VAV1, PRKCD, DCAF15, CD83, ARHGAP25, RAVER1, CCM2, MBD1, RPL7AP64, RP11-242D8.2, RANBP3, SMARCD1, JADE2, SLC25A19, MRPS18AP1, TRBV29OR9-2,
CD79B, CTD-3088G3.4, FCHSD1, BASP1, CTLA4, TRBJ2-4, BNIP3P11, RP11-242D8.3, NPIPB11, RP13-685P2.7, RPL32P9, RP4-639J15.2, HNRNPA3, OR52A5, GZMM, CXCL10, IL12B, DGKI, TOR3A, CHAF1A, HMGN1, RP11-271K11.1, CD72, TNFSF13, PXDNL,
RP11-368J21.4, HLA-DRB9, SREBF2, PDE1B, CDK5R1, SEPTIN9, GPR137B, XIRP1, SRRT, FBRS, DIAPH1, CFAP53, CLEC6A, ANKRD13A, CYCSP10, KCNJ11, RP11-434D2.11, EXOSC9, BIK, RRP1B, MMP11, TAP2, GCSAM, IGHJ3P, LIPM,
USF2, ATP2A3, CCDC85A, SF3A2, PRPF19, SNX29P2, POU2F2, RP11-435F17.3, RP11-223J6.1, ETS1, TATDN2, ZMIZ2, RP11-585F1.8, CTD-2547E10.5, ATXN7L3, CTD-2509G16.3, BPIFA4P, POU5F1P3, ADORA2A, PTPN1, IGLJ4, TAAR6, FAM78A, RUFY4, RASSF4

Transcription factor: POU3F1 (POU class 3 homeobox 1)
